# nonphotosensitive trichothiodystrophy 7

Organism: Saccharomyces cerevisiae S288C
Source: Alliance of Genome Resources disease annotations
Evidence codes: IEA electronic annotation

A nonphotosensitive trichothiodystrophy characterized by cysteine- and threonine-deficient hair that displays a diagnostic alternating light and dark 'tiger-tail' banding pattern under polarization microscopy, as well as ichthyosis that has material basis in homozygous or compound heterozygous mutation in the TARS1 gene on chromosome 5p13.3.

Associated genes (1):
- THS1 (threonine--tRNA ligase THS1): implicated via orthology, IEA based on TARS1 (Hsa)

Identifier: DOID:0111870
Synonyms: TARS1-RELATED CONDITION; TTD7
Parent terms: is a autosomal recessive disease; is a nonphotosensitive trichothiodystrophy
